Disease: Hamartoma
Species: Homo sapiens
Database: DisGeNET, all sources
UMLS: C0018552
Class: Neoplastic Process

Score 0.3 or more (2):
- CYP1A1 (cytochrome P450 family 1 subfamily A member 1)
- FLCN (folliculin)

Score 0.1 to 0.3 (15):
PTEN TSC2 SMO ACTB ACVR1 NTRK2 STK11 TFAP2A TSC1 HMGA2 TCTN3 DYNC2LI1 CDC73 NEK9 KLLN

Score below 0.1, mostly text-mined (74):
- MTOR (mechanistic target of rapamycin kinase)
- SMAD4 (SMAD family member 4)
- SLC12A3 (solute carrier family 12 member 3)
- TESC (tescalcin)
- LPP (LIM domain containing preferred translocation partner in lipoma)
- CDX2 (caudal type homeobox 2)
- GLI3 (GLI family zinc finger 3)
- PIK3CA (phosphatidylinositol-4,5-bisphosphate 3-kinase catalytic subunit alpha)
- PIK3CD (phosphatidylinositol-4,5-bisphosphate 3-kinase catalytic subunit delta)
- TP53 (tumor protein p53)
- CD34 (CD34 molecule)
- MT-CO2 (mitochondrially encoded cytochrome c oxidase II)
- PIK3CB (phosphatidylinositol-4,5-bisphosphate 3-kinase catalytic subunit beta)
- PIK3CG (phosphatidylinositol-4,5-bisphosphate 3-kinase catalytic subunit gamma)
- PTGS2 (prostaglandin-endoperoxide synthase 2)
- RAD51B (RAD51 paralog B)
- TEP1 (telomerase associated protein 1)
- MTCO2P12 (MT-CO2 pseudogene 12)
- ABCA4 (ATP binding cassette subfamily A member 4)
- BRAF (B-Raf proto-oncogene, serine/threonine kinase)
- CD6 (CD6 molecule)
- CDKN1A (cyclin dependent kinase inhibitor 1A)
- CDKN2A (cyclin dependent kinase inhibitor 2A)
- CLCN7 (Cl-/H+ antiporter 7)
- CMM (cutaneous malignant melanoma/dysplastic nevus)
- EGFR (epidermal growth factor receptor)
- EREG (epiregulin)
- ESR2 (estrogen receptor 2)
- GNAS (GNAS complex locus)
- GRM1 (glutamate metabotropic receptor 1)
- GSTM1 (glutathione S-transferase mu 1)
- GSTM2 (glutathione S-transferase mu 2)
- GSTT1 (glutathione S-transferase theta 1)
- HMGA1 (high mobility group AT-hook 1)
- SLC29A2 (solute carrier family 29 member 2)
- IFI27 (interferon alpha inducible protein 27)
- IGF2 (insulin like growth factor 2)
- LAMA4 (laminin subunit alpha 4)
- MDM2 (MDM2 proto-oncogene)
- NGFR (nerve growth factor receptor)
- PRRX1 (paired related homeobox 1)
- PSMD9 (proteasome 26S subunit, non-ATPase 9)
- RET (ret proto-oncogene)
- RPE (ribulose-5-phosphate-3-epimerase)
- SDHB (succinate dehydrogenase complex iron sulfur subunit B)
- SHH (sonic hedgehog signaling molecule)
- SMARCB1 (SWI/SNF related BAF chromatin remodeling complex subunit B1)
- TIMP1 (TIMP metallopeptidase inhibitor 1)
- VEGFA (vascular endothelial growth factor A)
- VIM (vimentin)
- MOGS (mannosyl-oligosaccharide glucosidase)
- LGR5 (leucine rich repeat containing G protein-coupled receptor 5)
- LHFPL6 (LHFPL tetraspan subfamily member 6)
- ZNRD2 (zinc ribbon domain containing 2)
- DCTN6 (dynactin subunit 6)
- PGRMC1 (progesterone receptor membrane component 1)
- DKK1 (dickkopf Wnt signaling pathway inhibitor 1)
- DICER1 (dicer 1, ribonuclease III)
- SMUG1 (single-strand-selective monofunctional uracil-DNA glycosylase 1)
- GREM1 (gremlin 1, DAN family BMP antagonist)
- OSTM1 (osteoclastogenesis associated transmembrane protein 1)
- TMED7 (transmembrane p24 trafficking protein 7)
- WDPCP (WD repeat containing planar cell polarity effector)
- SUFU (SUFU negative regulator of hedgehog signaling)
- KRT20 (keratin 20)
- FBLIM1 (filamin binding LIM protein 1)
- FBXW7 (F-box and WD repeat domain containing 7)
- SLC12A9 (solute carrier family 12 member 9)
- GOPC (golgi associated PDZ and coiled-coil motif containing)
- AKT1S1 (AKT1 substrate 1)
- TICAM2 (TIR domain containing adaptor molecule 2)
- MIR21 (microRNA 21)
- TMED7-TICAM2 (TMED7-TICAM2 readthrough)
- H3P23 (H3 histone pseudogene 23)
